BIOCARTA_MITR_PATHWAY
Homo sapiens, MSigDB 2026.2.Hs, BioCarta pathways

Signal Dependent Regulation of Myogenesis by Corepressor MITR

Members (5):
CAMK1 CAMK1G HDAC9 MYOD1 YWHAH
